GO term: sodium ion export across plasma membrane
Species: Danio rerio
Database: Gene Ontology annotations
Description: The directed movement of sodium ions from inside of a cell, across the plasma membrane and into the extracellular region.
Identifier: GO:0036376
Synonyms: sodium ion export from cell
Parent terms: is a sodium ion transmembrane transport; is a export across plasma membrane
Aspect: biological process
Evidence codes: IBA biological aspect of ancestor

Genes annotated directly (2):
- atp1b2a (ATPase Na+/K+ transporting subunit beta 2a): involved in, IBA
- atp1a3a (ATPase Na+/K+ transporting subunit alpha 3a): involved in, IBA
